GO term: broad specificity oxidative DNA demethylase activity
Species: Rattus norvegicus
Database: Gene Ontology annotations
Description: Catalysis of the reaction: a methylated nucleobase within DNA + 2-oxoglutarate + O2 = a nucleobase within DNA + formaldehyde + succinate + CO2. Catalyzes oxidative demethylation of the DNA base lesions N1- methyladenine, N3-methylcytosine, N1-methylguanine, and N3- methylthymine. Can also act of RNA.
Identifier: GO:0035516
Synonyms: 2-oxoglutarate-dependent DNA demethylase
Parent terms: is a 2-oxoglutarate-dependent dioxygenase activity; is a DNA demethylase activity
Aspect: molecular function
Evidence codes: IBA biological aspect of ancestor; IEA electronic annotation; ISO sequence orthology; ISS sequence or structural similarity

Genes annotated directly (5):
- Alkbh4 (alkB homolog 4, lysine demethylase): enables, ISO
- Alkbh1 (alkB homolog 1, histone H2A dioxygenase): enables, IEA; IBA; ISO
- Fto (FTO, alpha-ketoglutarate dependent dioxygenase): enables, IEA; ISS; IBA; ISO
- Alkbh2 (alkB homolog 2, alpha-ketoglutarate-dependent dioxygenase): enables, IEA; IBA; ISO
- Alkbh3 (alkB homolog 3, alpha-ketoglutarate-dependent dioxygenase): enables, IEA; ISS; ISO
